Organism: Homo sapiens
Source: Harmonizome dataset HMDB Metabolites of Enzymes
Set type: metabolite
Association: protein-metabolite associations by manual literature curation
Measurement: association by literature curation

Genes (34):
- APOA1 (apolipoprotein A1)
- APOA4 (apolipoprotein A4)
- APOA5 (apolipoprotein A5)
- APOB (apolipoprotein B)
- APOC3 (apolipoprotein C3)
- APOE (apolipoprotein E)
- CD36 (CD36 molecule (CD36 blood group))
- CEL (carboxyl ester lipase)
- CES1 (carboxylesterase 1)
- CETP (cholesteryl ester transfer protein)
- CPT1A (carnitine palmitoyltransferase 1A)
- CPT1B (carnitine palmitoyltransferase 1B)
- CPT2 (carnitine palmitoyltransferase 2)
- DGAT1 (diacylglycerol O-acyltransferase 1)
- DGAT2 (diacylglycerol O-acyltransferase 2)
- LIPA (lipase A, lysosomal acid type)
- LIPC (lipase C, hepatic type)
- LIPE (lipase E, hormone sensitive type)
- LIPF (lipase F, gastric type)
- LIPG (lipase G, endothelial type)
- LPL (lipoprotein lipase)
- MGLL (monoglyceride lipase)
- MOGAT1 (monoacylglycerol O-acyltransferase 1)
- MOGAT2 (monoacylglycerol O-acyltransferase 2)
- MOGAT3 (monoacylglycerol O-acyltransferase 3)
- MTTP (microsomal triglyceride transfer protein)
- P4HB (prolyl 4-hydroxylase subunit beta)
- PLB1 (phospholipase B1)
- PNLIP (pancreatic lipase)
- PNLIPRP1 (pancreatic lipase related protein 1)
- PNLIPRP2 (pancreatic lipase related protein 2 (gene/pseudogene))
- PNPLA3 (patatin like domain 3, 1-acylglycerol-3-phosphate O-acyltransferase)
- PNPLA4 (patatin like domain 4, phospholipase and triacylglycerol lipase)
- SLC27A1 (solute carrier family 27 member 1)

Gene list: TG(16:0/22:5(4Z,7Z,10Z,13Z,16Z)/18:3(9Z,12Z,15Z))
Link: http://www.hmdb.ca/metabolites/HMDB44466
